Angiotensinogenase renin (REN)
Therapeutic Target Database, successful target

Gene: REN
Synonyms: Renin; Angiotensinogenase
Class: Peptidase
EC number: EC 3.4.23.15
Function: Renin is a highly specific endopeptidase, whose only knownfunction is to generate angiotensin I from angiotensinogen in the plasma, initiating a cascade of reactions that produce an elevation of blood pressure and increased sodium retention by the kidney.

Drugs by highest clinical status
Approved: Aliskiren (inhibitor); Remikiren (inhibitor)
Phase 2: SPP-600 (inhibitor); TAK-272 (modulator); SR-43845 (inhibitor); CP-80794 (inhibitor); SPH3127
Phase 1: VTP-27999 (inhibitor); ACT-178882 (inhibitor); CARD-024 (agonist)
Discontinued in Phase 2: FK-906 (inhibitor); Enalkiren (inhibitor); ZANKIREN (inhibitor)
Discontinued in Phase 1: SPP-676 (inhibitor); SPP-1148 (inhibitor); RS-8891 (inhibitor)
Terminated: JTP-4761 (inhibitor); JTP-2724 (inhibitor); Ciprokiren (inhibitor); ES-1005 (inhibitor); SC-56525 (inhibitor); BILA-2157BS (inhibitor); A-74273 (inhibitor); SQ-33800 (inhibitor); KRI-1314 (inhibitor)
Investigative: Iva-His-Pro-Phe-His-ACHPA-Leu-Phe-NH2 (inhibitor); Pro-His-Pro-His-Phe-Phe-Val-Tyr (inhibitor); 2-Methyl-3-(2-Aminothiazolo)Propanal (inhibitor); N-Methyl-N-(Methylbenzyl)Formamide (inhibitor); (H-261)Boc-His-Pro-Phe-His-Leu(OH)-Val-Ile-His-OH (inhibitor); Sul-Pro-Phe-N-MeHis-LVA-Ile-Amp-(O) (inhibitor); Ro-66-1168 (inhibitor); SPP-800 (inhibitor); 1-Hydroxy-2-Amino-3-Cyclohexylpropane (inhibitor); Pro-His-Pro-His-Leu-Phe-Val-Tyr (inhibitor); Iva-His-Pro-Phe-His-Sta-Leu-Phe-NH2 (inhibitor); 3-Phenyl-1,2-Propandiol (inhibitor); 2-Cyclopropylmethylenepropanal (inhibitor); Sul-Pro-Phe-N-MeHis-LVA-Ile-Amp (inhibitor); 1-Methyl-2-Oxy-5,5-Dimethyl Pyrrolidine (inhibitor); Ro-65-7219 (inhibitor); Iva-His-Pro-Phe-His-AHPPA-Leu-Phe-NH2 (inhibitor); PP1-Pro-Phe-N-MeHis-LVA-Ile-Amp-(O) (inhibitor); Glu-Trp-Pro-Arg-Pro-Gln-Ile-Pro-Pro (inhibitor); Pro-His-Pro-Phe-His-Leu(CH2NH)Val-Ile-His-Lys (inhibitor); CP-305202 (inhibitor); Pro-His-Pro-His-Phe-Phe-Val-Tyr-Lys (inhibitor); JT-2724 (modulator); ES-6864 (inhibitor); 1-Hydroxy-3-Methylbutane (inhibitor); PP2-Pro-Phe-N-MeHis-LVA-Ile-Amp-(O) (inhibitor); Dimethylformamide (inhibitor)
